Organism: Gallus gallus
Source: Gene Ontology annotations
Aspect: biological process
Evidence codes: IEA electronic annotation

Genes annotated directly: involved in, IEA (8):
- ATRX (ATRX, chromatin remodeler)
- DHX36 (DEAH-box helicase 36)
- GNL3 (G protein nucleolar 3)
- MRE11 (MRE11 homolog, double strand break repair nuclease)
- NBN (nibrin)
- RAD50 (RAD50 double strand break repair protein)
- RTEL1 (regulator of telomere elongation helicase 1)
- SLX4 (SLX4 structure-specific endonuclease subunit homolog)

Further genes annotated to more specific terms (14):
- INO80C (INO80 complex subunit C)
- ACTL6A (actin like 6A)
- TNKS (tankyrase)
- INO80 (INO80 complex subunit)
- PARN (poly(A)-specific ribonuclease)
- NFRKB (nuclear factor related to kappaB binding protein)
- POT1 (protection of telomeres 1)
- INO80D (INO80 complex subunit D)
- PTGES3 (prostaglandin E synthase 3)
- ATM (ATM serine/threonine kinase)
- YY2 (YY2 transcription factor)
- TNKS2 (tankyrase 2)
- NABP2 (nucleic acid binding protein 2)
- ACTR8 (ARP8 actin-related protein 8 homolog)

GO term: positive regulation of telomere maintenance
Any process that activates or increases the frequency, rate or extent of a process that affects and monitors the activity of telomeric proteins and the length of telomeric DNA.
Identifier: GO:0032206
Synonyms: up regulation of telomere maintenance; up-regulation of telomere maintenance; upregulation of telomere maintenance
Parent terms: is a regulation of telomere maintenance; is a positive regulation of DNA metabolic process; is a positive regulation of chromosome organization
Regulates: positively regulates telomere maintenance
Child terms with annotated genes: positive regulation of telomere capping (4); positive regulation of telomere maintenance via telomere lengthening (7); positive regulation of t-circle formation (1); positive regulation of telomere maintenance in response to DNA damage (7); positive regulation of telomeric loop disassembly (2)
